SIAE (Homo sapiens): relations recorded in MSigDB transcription factor motif sets

SIAE has its expression controlled by CEBPA; MIF; NFIL3; PAX4; SP3; TCF3; ZEB1.